# GO0071456 cellular response to hypoxia

Organism: Mus musculus
Source: miEAA, miRWalk GO mature

microRNAs (25):
mmu-miR-221-3p, mmu-miR-93-5p, mmu-let-7b-5p, mmu-miR-143-3p, mmu-miR-149-5p, mmu-miR-34a-5p, mmu-miR-297a-5p, mmu-miR-181a-5p, mmu-mir-100, mmu-miR-15a-5p, mmu-miR-199a-5p, mmu-miR-150-5p, mmu-miR-340-5p, mmu-miR-709, mmu-miR-16-5p, mmu-miR-195a-5p, mmu-miR-181b-5p, mmu-miR-145a-5p, mmu-miR-9-5p, mmu-miR-449a-5p, mmu-miR-324-3p, mmu-miR-20b-5p, mmu-miR-101a-3p, mmu-miR-124-3p, mmu-miR-7b-5p
